Relations of Saccharomyces cerevisiae GET4 in curated interaction databases, through Pathway Commons

GET4 interacts with COG4 (IntAct/BioGRID) [PMID 10688190]; NAF1 (IntAct) [PMID 14690591]; RPS13 (IntAct) [PMID 16429126]; SLF1 (BioGRID) [PMID 22271760]; SSA1 (IntAct/BioGRID) [PMID 16429126, 19536198, 20850366, 23217712]; SSA2 (IntAct) [PMID 19536198].